microRNA set: FAM177A1
Species: Homo sapiens
Database: miEAA, miRTarBase mature

microRNAs (33):
- hsa-miR-124-3p
- hsa-miR-1277-5p
- hsa-miR-1297
- hsa-miR-1303
- hsa-miR-1304-3p
- hsa-miR-1306-5p
- hsa-miR-142-3p
- hsa-miR-155-5p
- hsa-miR-186-5p
- hsa-miR-190a-3p
- hsa-miR-223-5p
- hsa-miR-24-3p
- hsa-miR-26a-5p
- hsa-miR-26b-5p
- hsa-miR-329-3p
- hsa-miR-362-3p
- hsa-miR-3941
- hsa-miR-4284
- hsa-miR-4292
- hsa-miR-4308
- hsa-miR-4465
- hsa-miR-4711-3p
- hsa-miR-4772-3p
- hsa-miR-511-3p
- hsa-miR-574-5p
- hsa-miR-603
- hsa-miR-6513-3p
- hsa-miR-6791-5p
- hsa-miR-6867-5p
- hsa-miR-6890-3p
- hsa-miR-7113-3p
- hsa-miR-8057
- hsa-miR-8485
